# hydrolase activity, hydrolyzing N-glycosyl compounds

Organism: Drosophila melanogaster
Source: Gene Ontology annotations
Aspect: molecular function
Evidence codes: IEA electronic annotation

Catalysis of the hydrolysis of any N-glycosyl bond.

Genes annotated directly: enables, IEA (4):
CG11158, CG12177, CG5418, Sarm

Further genes annotated to more specific terms (12):
- Tdg (Thymine DNA glycosylase)
- CG2909 (uncharacterized protein)
- Parg (Poly(ADP-ribose) glycohydrolase)
- Ogg1 (8-oxoguanine DNA glycosylase)
- Targ3 (Terminal ADP-ribose protein glycohydrolase 3)
- Nthl1 (Nth-like DNA glycosylase 1)
- Targ1 (Terminal ADP-ribose protein glycohydrolase 1)
- Smug (Single-strand-selective monofunctional uracil-DNA glycosylase)
- CG3568 (uncharacterized protein)
- CG9752 (uncharacterized protein)
- Targ2 (Terminal ADP-ribose protein glycohydrolase 2)
- RpS3 (Ribosomal protein S3)

Identifier: GO:0016799
Parent terms: is a hydrolase activity, acting on glycosyl bonds
Child terms with annotated genes: ADP-ribosylarginine-[protein] hydrolase activity (2); NAD+ nucleosidase activity (1); purine nucleosidase activity (1); DNA N-glycosylase activity (5); ribosylpyrimidine nucleosidase activity (3); NAD+ nucleosidase activity, cyclic ADP-ribose generating (1); ADP-ribosylserine-[protein] hydrolase activity (1); ADP-ribosylglutamate-[protein] hydrolase activity (3)
